GO term: thioesterase binding
Species: Gallus gallus
Database: Gene Ontology annotations
Description: Binding to a thioesterase.
Identifier: GO:0031996
Synonyms: thiolesterase binding
Parent terms: is a enzyme binding
Aspect: molecular function
Evidence codes: IEA electronic annotation

Genes annotated directly: enables, IEA (8):
- ADRA2A (adrenoceptor alpha 2A)
- ARF6 (ADP ribosylation factor 6)
- CDC42 (cell division cycle 42)
- RAC1 (ras-related C3 botulinum toxin substrate 1 (rho family, small GTP binding protein Rac1))
- TRAF1 (TNF receptor associated factor 1)
- TRAF2 (TNF receptor associated factor 2)
- TRAF4 (TNF receptor associated factor 4)
- TRAF5 (TNF receptor associated factor 5)
